Curated Gene Ontology annotations of one organism
Evidence codes: ISS sequence or structural similarity

ATP hydrolysis activity (molecular function, GO:0016887)
- Q964E2 (Actin, cytoplasmic): enables, ISS

Organism: Biomphalaria pfeifferi
